Phenotype: viable (part 1 of 12)
Species: Saccharomyces cerevisiae S288C
Database: Saccharomyces Genome Database phenotype annotations
Description: The ability to grow under standard growth conditions. For S. cerevisiae, this means that visible colonies are formed from single cells on complete glucose medium (YPD) plates at 30 deg C under normal atmospheric conditions.
Identifier: APO:0000113
Parent terms: is a essentiality
Child terms with annotated genes: viable (doxorubicin) (1); viable (glucitol) (1); viable (calcium dichloride) (1)
Aspect: observable

Genes whose perturbation gives this phenotype (5244):
- IOC4: null, systematic mutation set PMID:12140549; null, classical genetics PMID:12482963
- VPS54: null, systematic mutation set PMID:12140549
- TDH3: null, systematic mutation set PMID:12140549
- NGL3: null, systematic mutation set PMID:12140549
- ATG42: null, systematic mutation set PMID:12140549
- STE2: null, systematic mutation set PMID:12140549
- HMS1: null, homozygous diploid, systematic mutation set PMID:11470404; null, systematic mutation set PMID:12140549
- DCR2: null, systematic mutation set PMID:12140549
- CLB5: null, classical genetics PMID:8319908; null, systematic mutation set PMID:12140549
- SLT2: null, systematic mutation set PMID:12140549
- PLP1: null, classical genetics PMID:10749875; null, homozygous diploid, systematic mutation set PMID:11470404; null, systematic mutation set PMID:12140549
- TRP3: null, systematic mutation set PMID:12140549
- SIT1: null, classical genetics PMID:10744769; null, systematic mutation set PMID:12140549
- YPR084W: null, systematic mutation set PMID:12140549
- IWR1: null, systematic mutation set PMID:12140549
- RHO3: null, systematic mutation set PMID:20413493
- MSS1: null, systematic mutation set PMID:12140549
- ECM7: null, systematic mutation set PMID:12140549
- ISR1 (putative protein kinase ISR1): null, systematic mutation set PMID:12140549
- YDR215C: null, systematic mutation set PMID:12140549
- MNL2: null, systematic mutation set PMID:12140549; null, classical genetics PMID:11274415
- PPE1: null, systematic mutation set PMID:12140549
- SFK1: null, systematic mutation set PMID:12140549
- GSY2: null, classical genetics PMID:1908457; null, systematic mutation set PMID:12140549
- PFU1: null, systematic mutation set PMID:12140549
- BMT2: null, systematic mutation set PMID:12140549
- SLA2: null, classical genetics PMID:8335689; null, systematic mutation set PMID:12140549
- YHR125W (uncharacterized protein): null, systematic mutation set PMID:12140549
- DID4: null, systematic mutation set PMID:12140549
- LEU9: null, systematic mutation set PMID:12140549
- VPS68: null, homozygous diploid, systematic mutation set PMID:12134085; null, systematic mutation set PMID:12140549; null, classical genetics PMID:18216282
- YDR491C: null, homozygous diploid, systematic mutation set PMID:11470404; null, systematic mutation set PMID:12140549
- RPO41: null, systematic mutation set PMID:12140549
- REE1: null, systematic mutation set PMID:12140549
- ATG41 (Atg41p): null, systematic mutation set PMID:12140549
- PRM6: null, homozygous diploid, systematic mutation set PMID:11470404; null, systematic mutation set PMID:12140549
- CQD1: null, systematic mutation set PMID:12140549
- RSM24: null, systematic mutation set PMID:12140549
- YDR029W: null, systematic mutation set PMID:12140549
- YEA6: null, systematic mutation set PMID:12140549
- NUP157: null, classical genetics PMID:8522578
- YPR099C: null, systematic mutation set PMID:12140549
- NRT1: null, systematic mutation set PMID:12140549
- PPM1: null, classical genetics PMID:11060018; null, systematic mutation set PMID:12140549
- MCT1: null, systematic mutation set PMID:12140549
- SSE2 (adenyl-nucleotide exchange factor SSE2): null, systematic mutation set PMID:12140549
- TMA46: null, systematic mutation set PMID:12140549
- SUR2 (sphingosine hydroxylase): null, classical genetics PMID:8868422; null, systematic mutation set PMID:12140549
- YBR064W: null, systematic mutation set PMID:12140549
- FRE3: null, systematic mutation set PMID:12140549
- SNR31: null, classical genetics PMID:8265353; null, classical genetics PMID:9160748
- YNCG0041W: null, systematic mutation set PMID:24453985
- YLR402W: null, homozygous diploid, systematic mutation set PMID:11470404; null, systematic mutation set PMID:12140549
- STE4: null, systematic mutation set PMID:12140549
- CLD1: null, homozygous diploid, systematic mutation set PMID:11470404; null, systematic mutation set PMID:12140549
- YOR1: null, systematic mutation set PMID:12140549
- YNCP0009W: null, systematic mutation set PMID:24453985
- MIN3: null, systematic mutation set PMID:16510898
- GLO4: null, classical genetics PMID:9261170; null, systematic mutation set PMID:12140549
- PSR1: null, systematic mutation set PMID:12140549
- SWS2: null, systematic mutation set PMID:12140549
- ARC18: null, systematic mutation set PMID:12140549
- HSP104: null, systematic mutation set PMID:12140549
- AIM25: null, systematic mutation set PMID:12140549
- VHR2: null, systematic mutation set PMID:12140549
- YKL177W: null, systematic mutation set PMID:12140549
- CSM3: null, homozygous diploid, systematic mutation set PMID:11470404; null, systematic mutation set PMID:12140549
- MOT2: null, systematic mutation set PMID:12140549; null, classical genetics PMID:16275785
- SRO9: null, systematic mutation set PMID:12140549
- YDR094W: null, systematic mutation set PMID:12140549
- AIM24: null, systematic mutation set PMID:12140549
- YLR282C: null, homozygous diploid, systematic mutation set PMID:11470404; null, systematic mutation set PMID:12140549
- YAL056C-A: null, systematic mutation set PMID:12140549
- MIG3: null, systematic mutation set PMID:12140549
- HBT1: null, systematic mutation set PMID:12140549
- DRS2: null, classical genetics PMID:8144453; null, systematic mutation set PMID:12140549
- YKL030W: null, classical genetics PMID:10095102; null, systematic mutation set PMID:12140549
- LIP2: null, systematic mutation set PMID:12140549
- TGL3: null, homozygous diploid, systematic mutation set PMID:11470404; null, systematic mutation set PMID:12140549
- PEX31: null, systematic mutation set PMID:12140549
- MRPL8: null, systematic mutation set PMID:12140549
- GRX3: null, systematic mutation set PMID:12140549
- OSW2: null, homozygous diploid, systematic mutation set PMID:11470404; null, systematic mutation set PMID:12140549
- UGA1: null, systematic mutation set PMID:12140549
- AST2: null, systematic mutation set PMID:12140549
- YOR111W: null, systematic mutation set PMID:12140549
- PPZ1 (salt homeostasis regulator): null, systematic mutation set PMID:12140549
- SNX3: null, systematic mutation set PMID:12140549
- BSC4: null, systematic mutation set PMID:12140549
- BUD16: null, systematic mutation set PMID:12140549
- ATG22: null, systematic mutation set PMID:12140549; null, classical genetics, nitrogen starvation, nonessential for autophagy; viable after 3 day nitrogen starvation followed by transfer to rich medi PMID:32693712
- CQD2: null, systematic mutation set PMID:12140549
- RIB4 (lumazine synthase RIB4): null, systematic mutation set PMID:12140549
- SPE4: null, systematic mutation set PMID:12140549
- HCS1: null, systematic mutation set PMID:12140549
- YSR3: null, systematic mutation set PMID:12140549
- ELA1: null, systematic mutation set PMID:12140549
- CAC2: null, classical genetics PMID:9927445; null, systematic mutation set PMID:12140549
- PET18: null, homozygous diploid, systematic mutation set PMID:11470404; null, systematic mutation set PMID:12140549
- LAA1: null, systematic mutation set PMID:12140549
- FMP42: null, systematic mutation set PMID:12140549
- HES1: null, classical genetics PMID:11238399; null, systematic mutation set PMID:12140549
- SNL1: null, systematic mutation set PMID:12140549
- SPS2: null, systematic mutation set PMID:12140549
- SFT2: null, systematic mutation set PMID:12140549
- EPS1 (protein disulfide isomerase EPS1): null, systematic mutation set PMID:12140549; null, classical genetics PMID:15848158
- QCR10: null, systematic mutation set PMID:12140549
- MNL1: null, systematic mutation set PMID:12140549
- ADY4: null, homozygous diploid, systematic mutation set PMID:11470404; null, systematic mutation set PMID:12140549
- RTA1: null, systematic mutation set PMID:12140549
- CSH1: null, systematic mutation set PMID:12140549; null, classical genetics PMID:12954640
- UME6 (DNA-binding transcriptional regulator UME6): null, systematic mutation set PMID:12140549
- MPC3: null, systematic mutation set PMID:12140549
- RRT1: null, systematic mutation set PMID:12140549
- CAR2: null, systematic mutation set PMID:12140549
- YOR300W: null, systematic mutation set PMID:12140549
- YBL012C: null, systematic mutation set PMID:12140549
- YNCL0037W: null, systematic mutation set PMID:24453985
- LRO1: null, systematic mutation set PMID:12140549; null, classical genetics PMID:12489128
- LCB5 (sphinganine kinase LCB5): null, classical genetics PMID:9677363; null, systematic mutation set PMID:12140549
- YBR138C: null, classical genetics PMID:10407278; null, systematic mutation set PMID:12140549
- MDY2: null, systematic mutation set PMID:12140549
- HMG2: null, classical genetics PMID:3526336; null, systematic mutation set PMID:12140549
- YGL024W: null, systematic mutation set PMID:12140549
- AIM22: null, systematic mutation set PMID:12140549
- YHR095W: null, systematic mutation set PMID:12140549
- KAR4: null, systematic mutation set PMID:12140549
- PEF1: null, homozygous diploid, systematic mutation set PMID:11470404; null, systematic mutation set PMID:12140549; null, classical genetics PMID:22792405
- QCR6 (ubiquinol--cytochrome-c reductase subunit 6): null, classical genetics, no respiratory defect PMID:2844766; null, systematic mutation set PMID:12140549
- MRH4: null, classical genetics PMID:10077188; null, systematic mutation set PMID:12140549
- CDD1: null, classical genetics PMID:10501935
- BOI2 (Boi2p): null, systematic mutation set PMID:12140549
- ASI1: null, systematic mutation set PMID:12140549
- YBR013C: null, systematic mutation set PMID:12140549
- YDL041W: null, systematic mutation set PMID:12140549
- HST4: null, homozygous diploid, systematic mutation set PMID:11470404; null, systematic mutation set PMID:12140549
- AMS1: null, systematic mutation set PMID:12140549
- SLS1: null, classical genetics PMID:8917313; null, systematic mutation set PMID:12140549
- TEX1: null, systematic mutation set PMID:12140549; null, classical genetics PMID:22314234
- PEA2: null, systematic mutation set PMID:12140549
- CAL4 (Cal4p): null, systematic mutation set PMID:12140549
- YMR103C: null, systematic mutation set PMID:12140549
- YDR157W (uncharacterized protein): null, systematic mutation set PMID:12140549
- ULI1: null, homozygous diploid, systematic mutation set PMID:11470404; null, systematic mutation set PMID:12140549
- BMT6: null, systematic mutation set PMID:12140549
- YGL165C: null, systematic mutation set PMID:12140549
- FAR8: null, systematic mutation set PMID:12140549
- POP2 (CCR4-NOT core DEDD family RNase subunit POP2): null, systematic mutation set PMID:12140549; null, classical genetics PMID:16275785; null, systematic mutation set PMID:20413493
- YLL020C: null, systematic mutation set PMID:12140549
- ANK1: null, homozygous diploid, systematic mutation set PMID:11470404; null, systematic mutation set PMID:12140549
- ECM14: null, systematic mutation set PMID:12140549; null, classical genetics PMID:33256608
- SCT1: null, systematic mutation set PMID:12140549
- RPL16A: null, systematic mutation set PMID:12140549
- DPA10 (Dpa10p): null, systematic mutation set PMID:16510898
- YKL036C: null, classical genetics PMID:10095102
- YPL162C: null, systematic mutation set PMID:12140549
- TKL1: null, classical genetics PMID:8226984; null, classical genetics PMID:7916691; null, systematic mutation set PMID:12140549
- OST3: null, systematic mutation set PMID:12140549
- INP54: null, systematic mutation set PMID:12140549
- FAR3: null, classical genetics PMID:8913737; null, systematic mutation set PMID:12140549
- YSC83: null, systematic mutation set PMID:12140549
- YNCP0011C (tRNA-Phe): null, systematic mutation set PMID:24453985
- PTK2: null, systematic mutation set PMID:12140549
- YNCA0006C: null, systematic mutation set PMID:24453985
- BAT1: null, classical genetics PMID:8798704
- PEX17: null, systematic mutation set PMID:12140549
- APM3: null, classical genetics, no obvious phenotypes observed in the S288C, W303, or CEN.PK backgrounds PMID:10341424; null, systematic mutation set PMID:12140549
- GET4 (protein GET4): null, systematic mutation set PMID:12140549
- YDR042C: null, homozygous diploid, systematic mutation set PMID:11470404; null, systematic mutation set PMID:12140549
- YBR225W: null, systematic mutation set PMID:12140549
- DBP2: null, classical genetics, permissive temperature (35°C), decreased growth rate PMID:22679025
- SHC1: null, systematic mutation set PMID:12140549
- YPR003C: null, systematic mutation set PMID:12140549
- CVM2: null, systematic mutation set PMID:12140549
- CIN1 (Cin1p): null, systematic mutation set PMID:12140549
- LSB3: null, systematic mutation set PMID:12140549; null, classical genetics PMID:19158382
- SPO19: null, systematic mutation set PMID:12140549
- ATG17: null, systematic mutation set PMID:12140549
- SPO13 (Spo13p): null, systematic mutation set PMID:12140549
- YFL040W: null, homozygous diploid, systematic mutation set PMID:11470404; null, systematic mutation set PMID:12140549
- YBR196C-B: null, systematic mutation set PMID:16510898
- LUG1: null, homozygous diploid, systematic mutation set PMID:11470404; null, systematic mutation set PMID:12140549; null, systematic mutation set PMID:15994967
- YGL108C: null, systematic mutation set PMID:12140549
- GDS1: null, systematic mutation set PMID:12140549
- CKB1 (casein kinase 2 regulatory subunit CKB1): null, systematic mutation set PMID:12140549
- ARG56: null, systematic mutation set PMID:12140549
- RRP14: null, classical genetics PMID:17804645
- IMO32: null, systematic mutation set PMID:12140549
- PKH1 (serine/threonine protein kinase PKH1): null, systematic mutation set PMID:12140549
- JJJ2: null, homozygous diploid, systematic mutation set PMID:11470404; null, systematic mutation set PMID:12140549
- NRM1: null, systematic mutation set PMID:12140549; null, classical genetics PMID:12489128
- MSC2: null, systematic mutation set PMID:12140549
- COX8: null, systematic mutation set PMID:12140549
- HUR1: null, systematic mutation set PMID:12140549
- PRR1: null, systematic mutation set PMID:12140549
- MGR3: null, systematic mutation set PMID:12140549
- SVL3: null, systematic mutation set PMID:12140549
- YTA6: null, systematic mutation set PMID:12140549
- VID22: null, homozygous diploid, systematic mutation set PMID:11470404; null, classical genetics PMID:11861771; null, systematic mutation set PMID:12140549
- LDS2: null, homozygous diploid, systematic mutation set PMID:11470404; null, systematic mutation set PMID:12140549
- IMP2 (endopeptidase catalytic subunit): null, classical genetics PMID:8266095; null, systematic mutation set PMID:12140549
- RPL41A: null, systematic mutation set PMID:12140549
- NSG1: null, systematic mutation set PMID:12140549
- PET122: null, systematic mutation set PMID:12140549
- VPS69: null, systematic mutation set PMID:12140549
- RDI1: null, systematic mutation set PMID:12140549
- EDC3: null, systematic mutation set PMID:12140549; null, classical genetics, stabilizes the rps28b transcript, independent of deadenylation PMID:15225544
- SNR67: null, classical genetics PMID:10024243
- MRX6: null, systematic mutation set PMID:12140549
- ATG3: null, systematic mutation set PMID:12140549; null, classical genetics PMID:12489128
- PYP1: null, systematic mutation set PMID:12140549
- HCM1: null, classical genetics PMID:8441413; null, systematic mutation set PMID:12140549
- SUF8: null, systematic mutation set PMID:24453985
- YDR524C-B: null, systematic mutation set PMID:16510898
- PTC1: null, systematic mutation set PMID:12140549
- SUF4: null, systematic mutation set PMID:24453985
- YNCM0021C: null, systematic mutation set PMID:24453985
- WSC2: null, systematic mutation set PMID:12140549
- QDR3: null, systematic mutation set PMID:12140549; null, classical genetics PMID:15649438
- YOR012W: null, systematic mutation set PMID:12140549
- BEM1: null, systematic mutation set PMID:12140549; null, systematic mutation set PMID:20413493
- RPS1B (40S ribosomal protein eS1 RPS1B): null, systematic mutation set PMID:12140549
- SYF2: null, classical genetics PMID:11105756; null, systematic mutation set PMID:12140549
- OGG1: null, systematic mutation set PMID:12140549
- RBS1: null, systematic mutation set PMID:12140549
- HXT17: null, systematic mutation set PMID:12140549
- URH1: null, classical genetics PMID:12111094; null, systematic mutation set PMID:12140549
- SAP1: null, systematic mutation set PMID:12140549
- ANT1 (Ant1p): null, systematic mutation set PMID:12140549
- SWH1: null, classical genetics PMID:8086466; null, classical genetics PMID:11238399; null, systematic mutation set PMID:12140549
- YKL033W-A: null, classical genetics PMID:10095102; null, systematic mutation set PMID:12140549
- NTH1: null, systematic mutation set PMID:12140549
- YKL147C: null, homozygous diploid, systematic mutation set PMID:11470404; null, systematic mutation set PMID:12140549
- YNCF0014C: null, systematic mutation set PMID:24453985
- IES6: null, systematic mutation set PMID:12140549; null, systematic mutation set PMID:20413493
- OPT2: null, systematic mutation set PMID:12140549
- GUT2: null, systematic mutation set PMID:12140549
- LDO16: null, homozygous diploid, systematic mutation set PMID:11470404; null, systematic mutation set PMID:12140549
- OAF3: null, classical genetics PMID:11353088; null, systematic mutation set PMID:12140549
- RME1: null, systematic mutation set PMID:12140549
- YDL118W: null, systematic mutation set PMID:12140549
- SPO73: null, homozygous diploid, systematic mutation set PMID:11470404; null, systematic mutation set PMID:12140549
- APE4: null, systematic mutation set PMID:12140549
- YDR199W: null, systematic mutation set PMID:12140549
- PEX32: null, systematic mutation set PMID:12140549
- YOR186W: null, homozygous diploid, systematic mutation set PMID:11470404; null, systematic mutation set PMID:12140549
- DCC1: null, systematic mutation set PMID:12140549
- YCL001W-A (uncharacterized protein): null, systematic mutation set PMID:12140549
- RPL15B (60S ribosomal protein eL15 RPL15B): null, systematic mutation set PMID:12140549
- ETR1: null, systematic mutation set PMID:12140549
- YBP2: null, systematic mutation set PMID:12140549
- MRPL16: null, systematic mutation set PMID:12140549
- KKQ8: null, systematic mutation set PMID:12140549
- SPS22: null, homozygous diploid, systematic mutation set PMID:11470404; null, systematic mutation set PMID:12140549
- VMA16: null, systematic mutation set PMID:12140549
- MTC2 (Mtc2p): null, systematic mutation set PMID:12140549
- EMP46 (Emp46p): null, systematic mutation set PMID:12140549
- DNL4: null, systematic mutation set PMID:12140549
- UBC4: null, systematic mutation set PMID:12140549
- YGL176C: null, systematic mutation set PMID:12140549
- MUM3: null, homozygous diploid, systematic mutation set PMID:11470404; null, systematic mutation set PMID:12140549
- RTG2: null, systematic mutation set PMID:12140549
- SEG2: null, systematic mutation set PMID:12140549
- ISM1: null, systematic mutation set PMID:12140549
- YDL242W: null, systematic mutation set PMID:12140549
- CIN8: null, systematic mutation set PMID:12140549
- YGR127W (uncharacterized protein): null, systematic mutation set PMID:12140549
- CYC1: null, systematic mutation set PMID:12140549
- PHO85 (cyclin-dependent serine/threonine-protein kinase PHO85): null, systematic mutation set PMID:12140549
- MRPL33: null, systematic mutation set PMID:12140549
- YIL086C (uncharacterized protein): null, systematic mutation set PMID:12140549
- YMR082C: null, homozygous diploid, systematic mutation set PMID:11470404; null, systematic mutation set PMID:12140549
- SED4: null, systematic mutation set PMID:12140549
- SPE2: null, systematic mutation set PMID:12140549
- AAC3: null, classical genetics PMID:2165073; null, systematic mutation set PMID:12140549
- RSM28: null, systematic mutation set PMID:12140549
- ASC1: null, systematic mutation set PMID:12140549
- PSY2: null, systematic mutation set PMID:12140549
- RPS10B: null, systematic mutation set PMID:12140549
- YLR171W: null, systematic mutation set PMID:12140549
- PXP2: null, systematic mutation set PMID:12140549
- YBR232C: null, homozygous diploid, systematic mutation set PMID:11470404; null, systematic mutation set PMID:12140549
- LYS5: null, systematic mutation set PMID:12140549
- RPS6A: null, systematic mutation set PMID:12140549
- YNCM0024W: null, systematic mutation set PMID:24453985
- IXR1 (DNA-binding transcription repressor IXR1): null, systematic mutation set PMID:12140549; null, systematic mutation set PMID:15994967
- ITC1: null, systematic mutation set PMID:12140549
- SKI8: null, systematic mutation set PMID:12140549; null, systematic mutation set PMID:20413493
- YNCD0006W: null, systematic mutation set PMID:24453985
- BSP1: null, systematic mutation set PMID:12140549
- COG6: null, systematic mutation set PMID:12140549
- MPC54: null, homozygous diploid, systematic mutation set PMID:11470404; null, systematic mutation set PMID:12140549
- QCR7: null, classical genetics PMID:2540976; null, systematic mutation set PMID:12140549
- SSY1: null, classical genetics PMID:11154269; null, classical genetics, non-essential when prototrophic for leucine (LEU2) but essential when deficient in leucine biosynthe PMID:29632376
- SHE1: null, systematic mutation set PMID:12140549
- YNL115C: null, classical genetics PMID:10953080; null, systematic mutation set PMID:12140549
- RCN2: null, systematic mutation set PMID:12140549
- SPT7: null, systematic mutation set PMID:12140549
- VPS15: null, systematic mutation set PMID:12140549
- YNCD0009W: null, systematic mutation set PMID:24453985
- AGP2: null, systematic mutation set PMID:12140549
- YNCC0010C: null, systematic mutation set PMID:24453985
- MLO50: null, homozygous diploid, systematic mutation set PMID:11470404; null, systematic mutation set PMID:12140549
- ERG3: null, systematic mutation set PMID:12140549
- MSC6: null, systematic mutation set PMID:12140549
- CKA1: null, systematic mutation set PMID:12140549
- UBI4: null, systematic mutation set PMID:12140549
- RPS6B: null, systematic mutation set PMID:12140549
- GIS1: null, homozygous diploid, systematic mutation set PMID:11470404; null, systematic mutation set PMID:12140549
- BDF2: null, classical genetics PMID:10572265; null, systematic mutation set PMID:12140549
- CTP1 (Ctp1p): null, systematic mutation set PMID:12140549
- MNT3: null, systematic mutation set PMID:12140549
- SSZ1 (ribosome-associated complex protein SSZ1): null, systematic mutation set PMID:12140549
- YBL029W: null, systematic mutation set PMID:12140549
- GCV3: null, systematic mutation set PMID:12140549
- YOR277C: null, systematic mutation set PMID:12140549
- ZIP2: null, systematic mutation set PMID:12140549
- BLM10: null, classical genetics PMID:11842813
- WSS1: null, systematic mutation set PMID:12140549
- DDI2: null, systematic mutation set PMID:12140549
- EDC1: null, systematic mutation set PMID:12140549
- AAD3: null, classical genetics PMID:10572264
- POL32: null, classical genetics, YPD PMID:9301024; null, systematic mutation set PMID:12140549
- NTG1: null, classical genetics PMID:8144453; null, systematic mutation set PMID:12140549
- HUB1: null, systematic mutation set PMID:12140549
- VPS16: null, systematic mutation set PMID:12140549; null, systematic mutation set PMID:20413493
- OCA6: null, systematic mutation set PMID:12140549
- CAP1: null, systematic mutation set PMID:12140549
- IFA38: null, systematic mutation set PMID:12140549
- BRP1: null, systematic mutation set PMID:12140549
- COS6: null, systematic mutation set PMID:12140549
- YMR181C: null, systematic mutation set PMID:12140549
- SKP2: null, systematic mutation set PMID:12140549
- INP51: null, classical genetics PMID:9438131; null, classical genetics PMID:9560389; null, systematic mutation set PMID:12140549
- MSA1: null, systematic mutation set PMID:12140549
- YMR187C: null, systematic mutation set PMID:12140549
- YNL320W: null, homozygous diploid, systematic mutation set PMID:11470404; null, systematic mutation set PMID:12140549
- PAI3: null, systematic mutation set PMID:12140549
- GRX2: null, systematic mutation set PMID:12140549
- ADH6: null, systematic mutation set PMID:12140549
- PSY1: null, systematic mutation set PMID:12140549
- IZH1: null, systematic mutation set PMID:12140549
- YOR343C: null, systematic mutation set PMID:12140549
- BIM1: null, systematic mutation set PMID:12140549
- MKS1: null, systematic mutation set PMID:12140549
- PDR8: null, classical genetics PMID:11353088; null, systematic mutation set PMID:12140549
- RNA170: null, classical genetics PMID:9358174
- PDR18: null, systematic mutation set PMID:12140549
- VMA8: null, systematic mutation set PMID:12140549
- MIP6: null, homozygous diploid, systematic mutation set PMID:11470404; null, systematic mutation set PMID:12140549
- INM1: null, systematic mutation set PMID:12140549
- YHR050W-A: null, systematic mutation set PMID:16510898
- YHI9: null, systematic mutation set PMID:12140549
- FOX2: null, systematic mutation set PMID:12140549
- PAC10: null, systematic mutation set PMID:12140549
- GIP2: null, classical genetics PMID:9046081; null, systematic mutation set PMID:12140549
- APE3: null, systematic mutation set PMID:12140549
- STE24 (zinc metalloprotease): null, classical genetics PMID:9065405; null, systematic mutation set PMID:12140549
- CSR1: null, homozygous diploid, systematic mutation set PMID:11470404; null, systematic mutation set PMID:12140549
- KRE6: null, systematic mutation set PMID:12140549
- PNS1: null, systematic mutation set PMID:12140549
- YLR108C: null, systematic mutation set PMID:12140549
- SHH3: null, systematic mutation set PMID:12140549
- HMF1: null, classical genetics, does not display respiratory growth phenotypes, as does paralog MMF1 PMID:11003673; null, systematic mutation set PMID:12140549
- TIM21: null, systematic mutation set PMID:12140549; null, classical genetics PMID:15878866
- TOP3: null, systematic mutation set PMID:12140549
- YGR242W: null, systematic mutation set PMID:12140549
- TPK1: null, systematic mutation set PMID:12140549
- YNCN0004W: null, systematic mutation set PMID:24453985
- VAN1 (Van1p): null, systematic mutation set PMID:12140549
- BCH2: null, systematic mutation set PMID:12140549
- SWA2: null, systematic mutation set PMID:12140549
- YAL066W: null, systematic mutation set PMID:12140549
- DFP1: null, systematic mutation set PMID:12140549
- BCK2 (Bck2p): null, systematic mutation set PMID:12140549
- MLS1: null, systematic mutation set PMID:12140549
- UMP1: null, systematic mutation set PMID:12140549
- MKK2: null, systematic mutation set PMID:12140549
- YOR342C: null, systematic mutation set PMID:12140549
- YIP3: null, systematic mutation set PMID:12140549; null, classical genetics PMID:16002643
- ALO1: null, systematic mutation set PMID:12140549
- YOR376W-A (uncharacterized protein): null, systematic mutation set PMID:16510898
- ACP1: null, classical genetics PMID:9187370
- SNR54: null, classical genetics PMID:10024243
- MUP1: null, systematic mutation set PMID:12140549
- ARG4: null, systematic mutation set PMID:12140549
- DNF3: null, systematic mutation set PMID:12140549
- CWC21: null, systematic mutation set PMID:12140549
- VPS72: null, systematic mutation set PMID:12140549; null, classical genetics PMID:17543551
- LOC1: null, systematic mutation set PMID:12140549
- YHL041W: null, systematic mutation set PMID:12140549
- PFY1: null, systematic mutation set PMID:20413493
- UME1: null, systematic mutation set PMID:12140549
- RAD7: null, systematic mutation set PMID:12140549
- FAA4: null, systematic mutation set PMID:12140549
- EGH1: null, systematic mutation set PMID:12140549; null, classical genetics PMID:26116408
- AAG1: null, systematic mutation set PMID:12140549; null, classical genetics PMID:17194787
- SNR40: null, classical genetics PMID:10024243
- YKR033C: null, systematic mutation set PMID:12140549
- MRX1: null, systematic mutation set PMID:12140549
- BBC1: null, classical genetics PMID:10407272; null, systematic mutation set PMID:12140549
- ORM1: null, homozygous diploid, systematic mutation set PMID:11470404; null, systematic mutation set PMID:12140549; null, classical genetics PMID:12093374
- RBK1: null, systematic mutation set PMID:12140549
- MSB3: null, systematic mutation set PMID:12140549
- YHR049C-A: null, systematic mutation set PMID:12140549
- SAE2: null, systematic mutation set PMID:12140549
- PHB2: null, systematic mutation set PMID:12140549; null, classical genetics PMID:12882345
- STB6: null, systematic mutation set PMID:12140549
- MBF1: null, classical genetics PMID:9710580; null, systematic mutation set PMID:12140549
- YPR012W: null, systematic mutation set PMID:12140549
- PEX35: null, systematic mutation set PMID:12140549
- DUR3: null, systematic mutation set PMID:12140549
- YDL114W: null, homozygous diploid, systematic mutation set PMID:11470404; null, systematic mutation set PMID:12140549
- NDT80: null, classical genetics PMID:8524222; null, systematic mutation set PMID:12140549
- FMP27 (Fmp27p): null, systematic mutation set PMID:12140549; null, systematic mutation set PMID:20413493
- GAL3 (transcriptional regulator GAL3): null, systematic mutation set PMID:12140549
- SEF1: null, classical genetics PMID:11353088; null, systematic mutation set PMID:12140549
- YMR253C (uncharacterized protein): null, systematic mutation set PMID:12140549
- PEP7: null, systematic mutation set PMID:12140549; null, systematic mutation set PMID:20413493
- RDL2: null, systematic mutation set PMID:12140549
